Argininosuccinic aciduria
Homo sapiens, Human Phenotype Ontology gene annotations

Increased amount of argininosuccinate in the urine.

Identifier: HP:0025630
Parent terms: is a Increased urine proteinogenic amino acid derivative level

Genes with this phenotype in their diseases (2):
- ASL (argininosuccinate lyase): Argininosuccinic aciduria (ORPHA:23, frequent)
- SLC25A13 (solute carrier family 25 member 13): citrullinemia, type II, adult-onset (OMIM:603471)
